Phenotype: somite (part 2 of 2)
Species: Danio rerio
Database: ZFIN single-gene phenotypes, by affected structure or process
Description: Undifferentiated mesodermal components of early trunk or tail segments or metameres, derived from paraxial mesoderm; forms myotomes, sclerotomes and perhaps dermatomes.
Identifier: ZFA:0000155
Parent terms: is a anatomical entity; is a portion of tissue; part of trunk
Child terms with annotated genes: somite 1 (5); somite 5 (4); somite 26 (1); somite 20 (1); somite 30 (1); somite 11 (3); somite 14 (3); somite 17 (2); somite 2 (7); somite 23 (1); somite 27 (1); somite 3 (5); somite 7 (3); somite 12 (4); somite 15 (4); somite 18 (1); somite 21 (1); somite 24 (1); somite 28 (1); somite 4 (5); somite 8 (3); somite 10 (2); somite 13 (3); somite 16 (2); somite 19 (1); somite 22 (1); somite 25 (1); somite 29 (1); somite 6 (3); somite 9 (4); muscle pioneer (111); migratory slow muscle precursor cell (1); somite border (78)
Aspect: zebrafish anatomy

Genes whose perturbation gives this phenotype, continued:
- mcamb: (morphology) TU + MO3-mcamb ZDB-PUB-140210-36; (spatial pattern) TU + MO3-mcamb ZDB-PUB-140210-36
- mcc (MCC regulator of WNT signaling pathway): (condensed) WT + MO2-mcc ZDB-PUB-140904-5; (condensed) WT + MO1-mcc ZDB-PUB-140904-5
- mctp2b: (malformed) AB + CRISPR1-mctp2b + CRISPR2-mctp2b + CRISPR3-mctp2b ZDB-PUB-200201-3; (hypoplastic) AB + CRISPR1-mctp2b + CRISPR2-mctp2b + CRISPR3-mctp2b ZDB-PUB-200201-3
- mef2aa: (U-shaped) AB + MO1-mef2aa ZDB-PUB-060906-16
- meox1: (fast muscle cell decreased amount) meox1<tm26/tm26> ZDB-PUB-070212-14; (slow muscle cell decreased amount) meox1<tm26/tm26> ZDB-PUB-070212-14; (quality) meox1<tm26/tm26> ZDB-PUB-060503-2; 1 more
- mettl3 (methyltransferase like 3): (increased amount) WT + MO1-mettl3 ZDB-PUB-140317-11
- mfn2: (decreased thickness) WT + MO1-mfn2 ZDB-PUB-101027-4; (U-shaped) WT + MO1-mfn2 ZDB-PUB-101027-4; (irregular spatial pattern) WT + MO1-mfn2 ZDB-PUB-101027-4
- mib1: (increased width) AB/TU + MO1-mib1 ZDB-PUB-220211-8; (decreased amount) mib1<ta52b/ta52b> ZDB-PUB-070303-40; (decreased amount) mib1<m132/+>; mib1<tfi91/+> ZDB-PUB-070303-40; 10 more
- mibp2: (decreased width) WT + MO1-mibp2 + MO2-mibp2 ZDB-PUB-100625-14
- mir125b-1: (deformed) WT + MO1-mir125b-1 ZDB-PUB-090319-19
- mir206-2: (decreased distribution) AB + MO3-mir206-2 ZDB-PUB-170714-14; (decreased amount) AB + MO3-mir206-2 ZDB-PUB-170714-14; (increased amount) AB + MO3-mir206-2 ZDB-PUB-170714-14; 1 more
- mir214a: (U-shaped) WT + MO1-mir214a ZDB-PUB-070122-41
- mir30a: (morphology) WT + MO3-mir30a ZDB-PUB-140513-339
- mir30e-2: (deformed) WT + MO2-mir30e-2 ZDB-PUB-130709-46
- mkks: (increased width) WT + MO1-mkks ZDB-PUB-051214-11; (shape) WT + MO1-mkks ZDB-PUB-051214-11; (shape) WT + MO1-mkks ZDB-PUB-071009-3; 7 more
- mks1: (deformed) WT + MO2-mks1 ZDB-PUB-080311-9
- mkxa: (actin filament disorganized) AB + MO1-mkxa + MO4-tp53 ZDB-PUB-140513-4; (actin filament decondensed) AB + MO1-mkxa + MO4-tp53 ZDB-PUB-140513-4; (focal adhesion decreased amount) AB + MO1-mkxa + MO4-tp53 ZDB-PUB-140513-4
- mpv17: (decreased distribution) mpv17<cig10b/cig10b> ZDB-PUB-210922-6
- msgn1: (decreased size) WT + MO1-msgn1 ZDB-PUB-121205-42; (increased amount) msgn1<fh273/fh273> ZDB-PUB-170712-14
- mtmr8: (U-shaped) WT + MO1-mtmr8 ZDB-PUB-090330-17
- musk (muscle, skeletal, receptor tyrosine kinase): (quality) musk<p31cd/p31cd> ZDB-PUB-060503-2
- mvp: (U-shaped) WT + MO3-mvp ZDB-PUB-120510-20
- myf6: (myofibril misaligned with somite myofibril) WT + MO2-myf6 + MO3-myf6 ZDB-PUB-080306-21; (U-shaped) WT + MO2-myf6 + MO3-myf6 ZDB-PUB-080306-21; (myofibril misaligned with somite myofibril) WT + MO3-myf6 ZDB-PUB-080306-21; 3 more
- myh9a: (morphology) AB + MO3-myh9a ZDB-PUB-141203-64
- mymk: (nucleus decreased amount) mymk<oz17/oz17>; fb121Tg; fb122Tg; i104Tg ZDB-PUB-200403-48
- myo18aa: (patchy) WT + MO1-myo18aa ZDB-PUB-140828-5
- myo18ab: (patchy) WT + MO1-myo18ab ZDB-PUB-140828-5
- myog: (skeletal muscle cell decreased amount) myog<kg125/kg125> (TL) ZDB-PUB-181014-2; (skeletal muscle cell decreased amount) myog<kg128/kg128> (TL) ZDB-PUB-181014-2
- nampt1: (shape) cz3331Tg + MO1-nampt1 ZDB-PUB-240430-8; (shape) nampt1<t10pm/t10pm>; cz3331Tg + MO1-nampt1 ZDB-PUB-240430-8
- nbas: (malformed) WT + MO2-nbas ZDB-PUB-110119-26; (malformed) WT + MO1-nbas ZDB-PUB-110119-26
- ncoa2: (U-shaped) WT + MO1-ncoa2 ZDB-PUB-080306-17
- ndr1: (U-shaped) ndr1<hi975Tg/hi975Tg> ZDB-PUB-020521-9; (quality) ndr1<hi975Tg> ZDB-PUB-060503-2
- ndufa7: (disorganized) WT + MO1-ndufa7 ZDB-PUB-201002-204
- neo1a: (morphology) AB + CRISPR1-neo1a + CRISPR2-neo1a ZDB-PUB-190811-5; (U-shaped) WT + MO1-neo1a ZDB-PUB-040415-3; (U-shaped) WT + MO2-neo1a ZDB-PUB-040415-3; 5 more
- neo1b: (morphology) AB + CRISPR1-neo1b + CRISPR2-neo1b ZDB-PUB-190811-5
- ngly1: (decreased size) ngly1<zf3678/zf3678> (AB) ZDB-PUB-220701-1
- ninj1: (shortened) AB/TU + CRISPR1-ninj1 ZDB-PUB-190516-22; (shape) AB/TU + MO1-ninj1 ZDB-PUB-190516-22
- noc3l: (morphology) WT + MO2-noc3l ZDB-PUB-090106-2; (morphology) noc3l<hi1019Tg/hi1019Tg> ZDB-PUB-090106-2; (morphology) WT + MO1-noc3l ZDB-PUB-090106-2
- nono: (morphology) WT + MO1-nono ZDB-PUB-151109-1; (absent) WT + MO1-nono ZDB-PUB-151109-1
- not: (degenerate) not<m128/m128> (AB) ZDB-PUB-970210-10; (degenerate) not<m128> (AB) ZDB-PUB-060503-2
- notch1a: (quality) notch1a<tp37/tp37> ZDB-PUB-060503-2; (morphology) notch1a<tm145/tm145> ZDB-PUB-970210-13; (quality) notch1a<tx201/tx201> ZDB-PUB-060503-2; 20 more
- noto: (fused with somite) WT + MO2-noto ZDB-PUB-101222-49; (malformed) noto<n1/n1> (AB) ZDB-PUB-970228-15; (fused with somite) noto<n1/n1> (AB) ZDB-PUB-961014-389; 7 more
- nphp1 (nephronophthisis 1): (increased width) WT + MO2-nphp1 ZDB-PUB-140513-124; (increased width) WT + MO1-nphp1 ZDB-PUB-140513-124
- npl: (disorganized) WT + MO1-npl ZDB-PUB-181221-1
- nrp1a: (U-shaped) WT + MO6-nrp1a ZDB-PUB-111117-15; (U-shaped) WT + MO2-nrp1a ZDB-PUB-111117-15
- nup210: (U-shaped) TL + MO1-nup210 ZDB-PUB-170913-8; (decreased length) TL + MO1-nup210 ZDB-PUB-170913-8; (decreased width) TL + MO1-nup210 ZDB-PUB-170913-8
- nup62l: (increased size) AB + MO2-nup62l ZDB-PUB-150122-7
- ofd1 (OFD1 centriole and centriolar satellite protein): (increased width) WT + MO1-ofd1 ZDB-PUB-140513-226
- ogt.1: (disorganized) WT + MO1-ogt.1 ZDB-PUB-090424-24
- ogt.2: (disorganized) WT + MO1-ogt.2 ZDB-PUB-090424-24
- otub1a: (fused with somite) AB + MO1-otub1a ZDB-PUB-100105-30
- otud3: (fused with somite) AB + MO1-otud3 ZDB-PUB-100105-30
- otud4: (fused with somite) AB + MO1-otud4 ZDB-PUB-100105-30
- otud5b (OTU deubiquitinase 5b): (fused with somite) AB + MO1-otud5b ZDB-PUB-100105-30
- pacsin3: (increased width) WT + MO1-pacsin3 ZDB-PUB-091215-55
- pak4: (malformed) EKW + MO3-pak4 + MO4-pak4 + MO5-pak4 ZDB-PUB-121012-22
- pcdh18a (protocadherin 18a): (increased width) WT + MO1-pcdh18a ZDB-PUB-080515-2
- pdcd2: (deformed) WT + MO2-pdcd2 ZDB-PUB-120718-38
- pdlim7: (disorganized) WT + MO1-pdlim7 + MO2-pdlim7 ZDB-PUB-071023-5
- peli1b: (morphology) WT + MO1-peli1b ZDB-PUB-190205-11
- pigt: (elongated) WT + MO2-pigt ZDB-PUB-130605-4; (elongated) WT + MO1-pigt ZDB-PUB-130605-4
- pink1: (shape) AB + MO1-pink1 + MO2-pink1 ZDB-PUB-080826-16
- pip4k2aa: (skeletal muscle myofibril disorganized) WT + MO2-pip4k2aa ZDB-PUB-170214-197; (morphology) WT + MO2-pip4k2aa ZDB-PUB-130412-2; (morphology) WT + MO2-pip4k2aa ZDB-PUB-170214-197
- pitx2: (shape) pitx2<ups6/ups6> ZDB-PUB-180629-6; (anterior-posterior axis decreased width) pitx2<ups6/ups6> ZDB-PUB-180629-6; (medial-lateral axis increased width) pitx2<ups6/ups6> ZDB-PUB-180629-6; 2 more
- pja2: (shape) WT + MO1-pja2 ZDB-PUB-171003-3
- plod3: (morphology) plod3<tz290/tz290> ZDB-PUB-970210-34; (quality) plod3<ts286/ts286> ZDB-PUB-060503-2; (morphology) plod3<tv205a/tv205a> ZDB-PUB-970210-34; 3 more
- pnpo: (cuboid) AB + MO1-pnpo ZDB-PUB-191017-6
- pnrc2: (increased amount) pnrc2<oz22/oz22> (AB) ZDB-PUB-170627-9
- polr2d: (decreased amount) polr2d<agu8/agu8> (AB) ZDB-PUB-200810-20
- pomgnt2 (protein O-linked mannose N-acetylglucosaminyltransferase 2 (beta 1,4-)): (U-shaped) WT + MO1-pomgnt2 ZDB-PUB-120927-4
- pomk: (U-shaped) AB + MO1-pomk ZDB-PUB-140614-5
- popdc1: (shape) WT + MO2-popdc1 ZDB-PUB-121010-19; (shape) WT + MO1-popdc1 ZDB-PUB-121010-19
- porcn: (condensed) TL + MO1-porcn ZDB-PUB-120227-12
- pou5f3: (fused with somite) pou5f3<hi349Tg/hi349Tg> ZDB-PUB-060616-57
- ppox: (quality) ppo<cm21> ZDB-PUB-060503-2
- ppp1r12a: (quality) ppp1r12a<p82emcf/p82emcf> (AB/TU) ZDB-PUB-060503-2
- ppp4ca: (U-shaped) WT + MO5-ppp4ca ZDB-PUB-120510-20
- prdm1a: (morphology) prdm1a<tp39/tp39> ZDB-PUB-970210-34; (quality) prdm1a<tp39/tp39> ZDB-PUB-060503-2; (U-shaped) prdm1a<m805/m805> ZDB-PUB-100929-22; 1 more
- prickle1a: (increased width) WT + MO1-prickle1a ZDB-PUB-030728-18; (condensed) WT + MO1-prickle1a ZDB-PUB-030728-18; (decreased thickness) WT + MO1-prickle1a ZDB-PUB-030728-18
- prmt5: (lacks parts or has fewer parts of type fast muscle cell) WT + MO1-prmt5 ZDB-PUB-111027-57; (flattened) WT + MO1-prmt5 ZDB-PUB-111027-57; (elongated) WT + MO1-prmt5 ZDB-PUB-111027-57
- prrc1: (morphology) WT + MO1-prrc1 ZDB-PUB-080326-20; (morphology) prrc1<nksag020Gt/nksag020Gt> ZDB-PUB-080326-20; (morphology) prrc1<nksag020Gt/+> ZDB-PUB-080326-20; 3 more
- psd2: (morphology) WT + MO1-psd2 ZDB-PUB-151109-1
- psen1: (shape) WT + MO1-psen1 ZDB-PUB-060210-19
- psenen: (shape) WT + MO1-psenen ZDB-PUB-060210-19
- psmd7: (fused with somite) AB + MO1-psmd7 ZDB-PUB-100105-30
- ptch1 (patched 1): (shape) WT + MO3-ptch1 ZDB-PUB-160220-2; (shape) WT + MO2-ptch1 ZDB-PUB-160220-2; (shape) WT + CRISPR1-ptch1 ZDB-PUB-160220-2; 1 more
- ptch2: (orientation somite) ptch2<hu1602/hu1602> ZDB-PUB-080306-8; (obtuse angle to somite) ptch2<hu1602/hu1602> ZDB-PUB-080306-8; (increased amount) AB + MO1-ptch2 ZDB-PUB-180719-12; 3 more
- ptenb: (increased width) ptenb<hu1435/hu1435> + MO1-ptenb ZDB-PUB-110518-6; (increased width) AB/TU + MO1-ptenb ZDB-PUB-110518-6
- ptger4a: (elongated) WT + MO2-ptger4a ZDB-PUB-060113-2
- ptk2ab: (increased width) WT + MO6-ptk2ab ZDB-PUB-200226-12
- ptk7a: (morphology) ptk7a<hsc9/hsc9> ZDB-PUB-140904-9; (fused with somite) ptk7a<hsc9/hsc9> ZDB-PUB-140904-9; (size) ptk7a<hsc9/hsc9> ZDB-PUB-140904-9; 1 more
- qkia: (U-shaped) qkia<t31954/t31954> ZDB-PUB-110429-22
- rab5b: (shape) WT + MO1-rab5b + MO4-tp53 ZDB-PUB-141206-3; (shape) WT + MO1-rab5b ZDB-PUB-141206-3; (decreased thickness) WT + MO1-rab5b ZDB-PUB-141206-3
- rab5c: (U-shaped) WT + MO1-rab5c ZDB-PUB-141206-3; (U-shaped) WT + MO1-rab5c + MO4-tp53 ZDB-PUB-141206-3
- rack1: (increased width) WT + MO3-rack1 ZDB-PUB-110131-13
- rap1b: (shape) WT + MO1-rap1b ZDB-PUB-121206-14; (size) WT + MO1-rap1b ZDB-PUB-121206-14
- rapgef1a: (U-shaped) y1Tg + MO1-rapgef1a ZDB-PUB-210410-8; (U-shaped) y1Tg + MO2-rapgef1a ZDB-PUB-210410-8
- rbm24a: (morphology) WT + MO1-rbm24a ZDB-PUB-140830-3; (shape) WT + MO1-rbm24a ZDB-PUB-140830-3; (spatial pattern) WT + MO1-rbm24a ZDB-PUB-140830-3; 2 more
- rbm24b (RNA binding motif protein 24b): (shape) WT + MO1-rbm24b ZDB-PUB-140830-3; (malformed) WT + MO1-rbm24b ZDB-PUB-140830-3; (decreased amount) WT + MO1-rbm24b ZDB-PUB-140830-3; 2 more
- rbpja: (spatial pattern) WT + MO3-rbpja ZDB-PUB-061116-11
- rbpjb: (spatial pattern) WT + MO1-rbpjb + MO2-rbpjb ZDB-PUB-061116-11
- rgma: (morphology) AB + CRISPR1-rgma + CRISPR2-rgma ZDB-PUB-190811-5; (morphology) AB + MO1-rgma ZDB-PUB-190811-5; (morphology) AB + MO2-rgma ZDB-PUB-190811-5
- rhoab: (malformed) WT + MO1-rhoab ZDB-PUB-050718-9; (condensed) WT + MO2-rhoab ZDB-PUB-050718-9; (increased width) WT + MO2-rhoab ZDB-PUB-050718-9; 4 more
- ripply1 (ripply transcriptional repressor 1): (spatial pattern) ripply1<sud101/sud101> ZDB-PUB-180609-15; (increased distribution) ripply1<sud101/sud101> ZDB-PUB-180609-15; (morphology) ripply1<kt1032/kt1032> ZDB-PUB-180609-15; 3 more
- rnf11b (ring finger protein 11b): (apoptotic) WT + MO11-tp53 + MO1-rnf11b ZDB-PUB-120529-6; (fused with somite) WT + MO11-tp53 + MO1-rnf11b ZDB-PUB-120529-6; (morphology) WT + MO11-tp53 + MO1-rnf11b ZDB-PUB-120529-6; 2 more
- rnf170: (lacks parts or has fewer parts of type motor neuron) WT + MO3-rnf170 ZDB-PUB-191023-7; (lacks parts or has fewer parts of type motor neuron) WT + MO4-rnf170 ZDB-PUB-191023-7
- rpgrip1l: (decreased length) WT + MO1-rpgrip1l ZDB-PUB-100105-2
- rspo1: (decreased amount) WT + MO3-rspo1 ZDB-PUB-170115-5
- runx2b (RUNX family transcription factor 2b): (malformed) WT + MO3-runx2b ZDB-PUB-080227-3
- ruz: (degenerate) ruz<tk258/tk258> ZDB-PUB-060503-2; (skeletal muscle cell disorganized) ruz<tk258/tk258> (TL) ZDB-PUB-070813-8
- ryk: (condensed) WT + MO1-ryk ZDB-PUB-100730-13; (increased width) AB/TU + MO5-ryk ZDB-PUB-220211-8
- ryr1a: (decreased amount) ryr1a<z42/z42> ZDB-PUB-190807-14
- ryr1b: (decreased amount) ryr1b<z43/z43> ZDB-PUB-190807-14; (slow muscle cell increased length) ryr1b<z43/z43> ZDB-PUB-190807-14
- sam: (size) sam<tb233a/tb233a> ZDB-PUB-060503-2; (increased width) sam<tb233a/tb233a> ZDB-PUB-970210-12
- scrib (scribble planar cell polarity protein): (increased width) scrib<rw468/rw468> ZDB-PUB-050419-6; (increased width) WT + MO1-scrib ZDB-PUB-050419-6
- scube1: (morphology) WT + MO3-scube1 ZDB-PUB-151225-9
- scube2: (contractile muscle fiber decreased amount) scube2<ty97/ty97> ZDB-PUB-120529-12; (U-shaped) scube2<ty97/ty97> ZDB-PUB-120529-12; (U-shaped) scube2<as403/as403> (AB) ZDB-PUB-210401-11; 6 more
- selenon: (malformed) WT + MO1-selenon ZDB-PUB-061205-15; (U-shaped) WT + MO5-selenon + MO6-selenon ZDB-PUB-080826-31; (malformed) WT + MO4-selenon ZDB-PUB-061205-15
- setb: (malformed) ia10Tg + MO2-setb ZDB-PUB-210708-2; (malformed) ia10Tg + CRISPR1-setb ZDB-PUB-210708-2
- setd2: (decreased amount) setd2<rj33/rj33> ZDB-PUB-201023-8
- sez6l2: (U-shaped) WT + MO2-sez6l2 ZDB-PUB-120510-20
- shha (sonic hedgehog signaling molecule a): (U-shaped) shha<tq252/tq252> ZDB-PUB-980729-15; (quality) shha<tq252/tq252> ZDB-PUB-060503-2; (quality) shha<tbx392/tbx392> ZDB-PUB-060503-2; 7 more
- shhb: (morphology) WIK + MO3-shhb ZDB-PUB-030304-16
- shox: (immature) WT + MO1-shox ZDB-PUB-141209-13
- six1a: (morphology) WT + MO2-six1a ZDB-PUB-140513-339; (decreased diameter) WT + MO2-six1a ZDB-PUB-140513-339; (cell population proliferation decreased occurrence) WT + MO1-six1a ZDB-PUB-130312-23
- six1b: (fast muscle cell disorganized) AB + MO4-six1b ZDB-PUB-080922-1; (U-shaped) AB + MO5-six1b ZDB-PUB-080922-1; (cell population proliferation decreased occurrence) WT + MO4-six1b ZDB-PUB-130312-23; 1 more
- sla: (size) sla<th239/th239> ZDB-PUB-060503-2; (size) sla<th239/th239> ZDB-PUB-970210-34; (size) sla<ty112/ty112> ZDB-PUB-060503-2; 1 more
- slc12a2: (morphology) slc12a2<to27d/to27d> ZDB-PUB-090731-6
- slc7a6os (solute carrier family 7 member 6 opposite strand): (morphology) AB + MO1-slc7a6os ZDB-PUB-150325-2
- slincr: (increased amount) WT + MO1-slincr ZDB-PUB-170408-7
- smad1: (cellular quality) WT + MO1-smad1 ZDB-PUB-110316-14
- smad5: (quality) smad5<ta206/ta206> ZDB-PUB-060503-2; (increased width) smad5<dty40/dty40> (TU) ZDB-PUB-970210-7; (morphology) smad5<ta206/ta206> ZDB-PUB-970210-21; 8 more
- smad7: (fused with somite) WT + MO2-smad7 ZDB-PUB-120510-3
- smarcd1: (morphology) WT + MO3-smarcd1 ZDB-PUB-151109-1
- smc3: (structure) AB + MO2-smc3 ZDB-PUB-061108-9; (structure) AB + MO1-smc3 ZDB-PUB-061108-9
- sml: (degenerate) sml<tt279b/tt279b> ZDB-PUB-060503-2; (degenerate) sml<tg252/tg252> ZDB-PUB-060503-2
- smo: (U-shaped) smo<b641/b641> ZDB-PUB-110110-19; (U-shaped) smo<hi1640Tg/hi1640Tg> ZDB-PUB-080826-21; (U-shaped) smo<hi229Tg/hi229Tg> ZDB-PUB-020521-9; 14 more
- smoc2: (shape) WT + MO4-tp53 + MO5-smoc2 ZDB-PUB-140722-8
- smyd1a: (decreased amount) smyd1a<mb4/mb4> ZDB-PUB-190301-7; (decreased amount) smyd1a<mb5/mb5> ZDB-PUB-190301-7
- smyd1b: (increased amount) smyd1b<tm123a/tm123a> ZDB-PUB-151107-1; (increased amount) smyd1b<tm123a/tm123a> ZDB-PUB-191024-6
- smyhc1: (muscle decreased amount) smyhc1<kg179/kg179> ZDB-PUB-230501-38; (muscle decreased amount) smyhc1<kg180/kg180> ZDB-PUB-230501-38; (decreased length) smyhc1<stl584/stl584> ZDB-PUB-201006-8; 1 more
- snai1b: (shape) WT + MO1-snai1b ZDB-PUB-071108-6
- snai2 (snail family zinc finger 2): (decreased amount) AB + MO1-snai2 ZDB-PUB-180913-28; (decreased amount) zf13Tg + MO1-snai2 ZDB-PUB-180913-28
- snord118a: (increased amount) snord118a<ue501/ue501>; ue503Tg ZDB-PUB-200504-2
- snx5: (cuboid) sd2Tg; y1Tg + MO1-snx5 ZDB-PUB-050818-2
- socs4: (decreased amount) WT + MO1-socs4 ZDB-PUB-220226-8
- sox17: (decreased amount) WT + MO2-sox17 ZDB-PUB-101011-54
- sox2: (shape) WT + MO4-sox2 ZDB-PUB-160220-2
- sp2 (sp2 transcription factor): (malformed) WT + MO1-sp2 ZDB-PUB-091215-39
- spg11: (morphology) WT + MO1-spg11 ZDB-PUB-100420-31
- ssw: (morphology) ssw<m762/m762> (AB) ZDB-PUB-970210-18
- stat3: (adaxial cell decreased amount) stat3<stl27> ZDB-PUB-170222-3; (anterior-posterior axis decreased length) stat3<stl27> ZDB-PUB-170222-3
- stk36: (U-shaped) AB + MO1-stk36 + MO4-tp53 ZDB-PUB-090324-16; (muscle pioneer absent) AB + MO1-stk36 + MO4-tp53 ZDB-PUB-090324-16
- sufu: (obtuse angle to somite) WT + MO3-sufu ZDB-PUB-050831-3; (shape) WT + MO3-sufu ZDB-PUB-050831-3
- sulf1: (obtuse angle to somite) WT + MO2-sulf1 ZDB-PUB-130422-14; (decreased width) WT + MO2-sulf1 ZDB-PUB-130422-14; (shape) WT + MO2-sulf1 ZDB-PUB-130422-14; 3 more
- supt5h: (degenerate) supt5h<fh20/fh20> ZDB-PUB-050930-13; (degenerate) supt5h<fh20> ZDB-PUB-060503-2
- taf3: (skeletal muscle myofibril disorganized) WT + MO1-taf3 ZDB-PUB-170214-197; (shape) WT + MO1-taf3 ZDB-PUB-170214-197
- taok2a (TAO kinase 2a): (U-shaped) WT + MO1-taok2a ZDB-PUB-120510-20
- taok2b: (U-shaped) WT + MO1-taok2b ZDB-PUB-120510-20
- tbx16: (morphology) tbx16<hi2109Tg/hi2109Tg> ZDB-PUB-040708-1; (quality) tbx16<hi2109Tg> ZDB-PUB-060503-2; (adaxial cell decreased distribution) WT + MO3-tbx16 ZDB-PUB-200430-5; 5 more
- tbx5a: (U-shaped) WT + MO1-tbx5a ZDB-PUB-120718-9; (U-shaped) WT + MO1-tbx5a ZDB-PUB-170214-278; (increased amount) AB + MO2-tbx5a ZDB-PUB-181212-15; 3 more
- tbx5b: (decreased amount) AB + MO1-tbx5b ZDB-PUB-181212-15; (increased distribution) AB + MO1-tbx5b ZDB-PUB-181212-15; (medial side increased distribution) AB + MO1-tbx5b ZDB-PUB-181212-15; 4 more
- tbx6: (anterior region decreased amount) tbx6<sud102/sud102> ZDB-PUB-190826-12; (increased distribution) tbx6<sud102/sud102> ZDB-PUB-190826-12; (quality) tbx6<m774> (IND) ZDB-PUB-060503-2; 29 more
- tbxta: (quality) tbxta<b160/b160> (AB) ZDB-PUB-060503-2; (quality) tbxta<m550> (AB) ZDB-PUB-060503-2; (decreased amount) tbxta<b195/b195> ZDB-PUB-160507-3; 15 more
- tcap: (muscle cell structure) AB + MO4-tcap ZDB-PUB-220405-19; (muscle cell disorganized) AB + MO4-tcap ZDB-PUB-220405-19
- tcf3a: (morphology) WT + MO1-tcf3a ZDB-PUB-070523-28
- tdgf1: (increased width) tdgf1<tz257/tz257> ZDB-PUB-970210-12
- tgfbr3: (actin filament disorganized) y1Tg + MO2-tgfbr3 ZDB-PUB-150716-3; (shape) y1Tg + MO2-tgfbr3 ZDB-PUB-150716-3; (ventral region absent) y1Tg + MO2-tgfbr3 ZDB-PUB-150716-3; 1 more
- tlcd3ba (TLC domain containing 3Ba): (U-shaped) WT + MO1-tlcd3ba ZDB-PUB-120510-20
- tm4sf5: (fast muscle cell decreased amount) WT + MO1-tm4sf5 ZDB-PUB-140605-1; (slow muscle cell decreased amount) WT + MO1-tm4sf5 ZDB-PUB-140605-1
- tmem216: (morphology) WT + MO1-tmem216 ZDB-PUB-100601-27
- tmem67: (deformed) WT + MO1-tmem67 ZDB-PUB-080311-9; (morphology) WT + MO1-tmem67 ZDB-PUB-100601-27; (increased width) AB + MO1-tmem67 ZDB-PUB-170512-10
- tmem88a: (decreased amount) tmem88a<fci400/fci400>; y1Tg ZDB-PUB-170214-3
- tnfsf18: (shape) WT + MO2-tnfsf18 ZDB-PUB-090716-24
- tnpo1: (U-shaped) AB + MO1-tnpo1 + MO2-tnpo1 ZDB-PUB-170805-1; (decreased amount) AB + MO1-tnpo1 + MO2-tnpo1 ZDB-PUB-170805-1
- tpcn2: (U-shaped) WT + MO1-tpcn2 + MO4-tp53 ZDB-PUB-170410-9; (U-shaped) WT + MO1-tpcn2 + MO2-tpcn2 + MO4-tp53 ZDB-PUB-170410-9; (U-shaped) tpcn2<dhkz1a/dhkz1a> (AB/TU) ZDB-PUB-170410-9; 2 more
- trappc11: (decreased amount) AB + MO1-trappc11 ZDB-PUB-230226-32; (spatial pattern) AB + MO1-trappc11 ZDB-PUB-230226-32
- trdmt1: (malformed) WT + MO1-trdmt1 ZDB-PUB-070302-1
- trip6: (U-shaped) TL + MO1-trip6 ZDB-PUB-170913-8
- tspan18a: (posterior region increased distribution) y1Tg + MO2-tspan18a (TU) ZDB-PUB-200724-5
- ttc21b: (decreased thickness) WT + MO2-ttc21b ZDB-PUB-140723-11; (decreased thickness) WT + MO1-ttc21b ZDB-PUB-140723-11
- ttc8: (morphology) TL + MO3-ttc8 ZDB-PUB-100726-9; (increased width) WT + MO1-ttc8 ZDB-PUB-131205-1
- ttn.1: (Z disc disorganized) ttn.1<xu069a/xu069a> ZDB-PUB-161113-4; (sarcomere disorganized) ttn.1<xu070a/xu070a> ZDB-PUB-161113-4; (sarcomere disorganized) ttn.1<xu069a/xu069a> ZDB-PUB-161113-4; 16 more
- ttn.2: (myofibril disorganized) ttn.2<xu065/xu065> ZDB-PUB-161113-4; (sarcomere decreased length) ttn.2<xu065/xu065> ZDB-PUB-161113-4; (Z disc disorganized) ttn.2<xu065/xu065> ZDB-PUB-161113-4; 10 more
- tur: (quality) tur<tm314/tm314> ZDB-PUB-060503-2
- tut4: (degenerate) WT + MO1-tut4 ZDB-PUB-140917-5
- tut7: (degenerate) WT + MO1-tut7 ZDB-PUB-140917-5
- ubap1: (U-shaped) ml2Tg + MO3-ubap1 ZDB-PUB-190617-5; (U-shaped) ml2Tg + MO2-ubap1 ZDB-PUB-190617-5
- ube2d2: (increased amount) AB + MO2-ube2d2 ZDB-PUB-180719-12; (increased amount) AB + MO1-ube2d2 ZDB-PUB-180719-12; (muscle pioneer increased amount) AB + MO1-ube2d2 ZDB-PUB-180719-12
- ubr3: (morphology) ubr3<b1250/+>; ubr3<b1251/+> ZDB-PUB-160520-3; (U-shaped) ubr3<b1250/+>; ubr3<b1251/+> ZDB-PUB-160520-3
- uchl3: (fused with somite) AB + MO1-uchl3 ZDB-PUB-100105-30
- uchl5: (fused with somite) AB + MO1-uchl5 ZDB-PUB-100105-30
- unc45b: (myofibril morphology) unc45b<sb60/sb60> (AB, TU) ZDB-PUB-140513-378; (myofibril loose) unc45b<sb60/sb60> (AB, TU) ZDB-PUB-140513-378
- unm_b1166: (morphology) unm_b1166<b1166/b1166> (AB) ZDB-PUB-070625-12
- unm_b984: (circular) unm_b984<b984/b984> ZDB-PUB-061227-7
- unm_m143: (shape) unm_m143<m143> (AB) ZDB-PUB-970210-3; (quality) unm_m143<m143> (AB) ZDB-PUB-060503-2
- unm_m195: (shape) unm_m195<m195> (AB) ZDB-PUB-970210-3
- unm_m260: (quality) unm_m260<m260> (AB) ZDB-PUB-060503-2; (shape) unm_m260<m260> (AB) ZDB-PUB-970210-3
- unm_m446: (quality) unm_m446<m446> (AB) ZDB-PUB-060503-2; (shape) unm_m446<m446> (AB) ZDB-PUB-970210-3
- unm_m558: (shape) unm_m558<m558> (AB) ZDB-PUB-970210-3
- unm_tc227c: (quality) unm_tc227c<tc227c> ZDB-PUB-060503-2
- unm_tc265b: (quality) unm_tc265b<tc265b> ZDB-PUB-060503-2; (morphology) unm_tc265b<tc265b/tc265b> ZDB-PUB-970210-9
- unm_tc313: (morphology) unm_tc313<tc313/tc313> ZDB-PUB-970210-9; (quality) unm_tc313<tc313> ZDB-PUB-060503-2
- unm_tc323a: (quality) unm_tc323a<tc323a> ZDB-PUB-060503-2; (morphology) unm_tc323a<tc323a/tc323a> ZDB-PUB-970210-9
- unm_te353: (quality) unm_te353<te353> ZDB-PUB-060503-2; (morphology) unm_te353<te353/te353> ZDB-PUB-970210-9
- unm_tf244: (quality) unm_tf244<tf244> ZDB-PUB-060503-2; (morphology) unm_tf244<tf244/tf244> ZDB-PUB-970210-9
- unm_tg209f: (morphology) unm_tg209f<tg209f/tg209f> ZDB-PUB-970210-9; (quality) unm_tg209f<tg209f> ZDB-PUB-060503-2
- unm_tg415: (degenerate) unm_tg415<tg415> ZDB-PUB-060503-2
- unm_tk259: (morphology) unm_tk259<tk259/tk259> ZDB-PUB-970210-9; (quality) unm_tk259<tk259> ZDB-PUB-060503-2
- unm_tm130e: (morphology) unm_tm130e<tm130e/tm130e> ZDB-PUB-970210-9; (quality) unm_tm130e<tm130e> ZDB-PUB-060503-2
- unm_tm57b: (quality) unm_tm57b<tm57b> ZDB-PUB-060503-2
- unm_tm70d: (morphology) unm_tm70d<tm70d/tm70d> ZDB-PUB-970210-9; (quality) unm_tm70d<tm70d> ZDB-PUB-060503-2
- unm_tm97d: (quality) unm_tm97d<tm97d> ZDB-PUB-060503-2; (morphology) unm_tm97d<tm97d/tm97d> ZDB-PUB-970210-9
- unm_tn21: (size) unm_tn21<tn21> ZDB-PUB-060503-2; (size) unm_tn21<tn21/tn21> ZDB-PUB-970210-9
- unm_to2a: (quality) unm_to2a<to2a> ZDB-PUB-060503-2; (morphology) unm_to2a<to2a/to2a> ZDB-PUB-970210-9
- unm_tp65: (morphology) unm_tp65<tp65/tp65> ZDB-PUB-970210-9; (quality) unm_tp65<tp65> ZDB-PUB-060503-2
- unm_tp72e: (quality) unm_tp72e<tp72e> ZDB-PUB-060503-2
- unm_tu238: (degenerate) unm_tu238<tu238> ZDB-PUB-060503-2
- unm_tu33: (morphology) unm_tu33<tu33/tu33> ZDB-PUB-970210-9; (quality) unm_tu33<tu33> ZDB-PUB-060503-2
- unm_tu46: (quality) unm_tu46<tu46> ZDB-PUB-060503-2; (morphology) unm_tu46<tu46/tu46> ZDB-PUB-970210-9
- unm_tv214a: (quality) unm_tv214a<tv214a> ZDB-PUB-060503-2; (morphology) unm_tv214a<tv214a/tv214a> ZDB-PUB-970210-9
- unm_tx239: (degenerate) unm_tx239<tx239> ZDB-PUB-060503-2; (degenerate) unm_tx239<tx239/tx239> ZDB-PUB-970210-30
- upf1: (malformed) WT + MO1-upf1 ZDB-PUB-110119-26
- usp10: (fused with somite) AB + MO1-usp10 ZDB-PUB-100105-30
- usp13: (fused with somite) AB + MO1-usp13 ZDB-PUB-100105-30
- usp15 (ubiquitin specific peptidase 15): (fused with somite) AB + MO1-usp15 ZDB-PUB-100105-30
- usp16l: (fused with somite) AB + MO1-usp16l ZDB-PUB-100105-30
- usp18: (fused with somite) WT + MO1-usp18 ZDB-PUB-100105-30
- usp19: (fused with somite) WT + MO1-usp19 ZDB-PUB-100105-30
- usp20: (fused with somite) WT + MO1-usp20 ZDB-PUB-100105-30
- usp24: (fused with somite) WT + MO1-usp24 ZDB-PUB-100105-30
- usp25: (fused with somite) WT + MO1-usp25 ZDB-PUB-100105-30
- usp28: (fused with somite) AB + MO1-usp28 ZDB-PUB-100105-30
- usp3: (fused with somite) AB + MO2-usp3 ZDB-PUB-100105-30
- usp39: (fused with somite) AB + MO1-usp39 ZDB-PUB-100105-30
- usp4: (morphology) AB + MO2-usp4 ZDB-PUB-170505-9; (morphology) AB + MO3-usp4 ZDB-PUB-170505-9
- usp42: (fused with somite) AB + MO1-usp42 ZDB-PUB-100105-30
- usp43a (ubiquitin specific peptidase 43a): (fused with somite) AB + MO1-usp43a ZDB-PUB-100105-30
- usp44: (fused with somite) AB + MO1-usp44 ZDB-PUB-100105-30
- usp8: (fused with somite) AB + MO1-usp8 ZDB-PUB-100105-30
- vangl2: (fused with somite) vangl2<tk50f/tk50f> ZDB-PUB-140904-9; (increased width) WT + MO1-vangl2 ZDB-PUB-100105-38; (condensed) vangl2<tk50f/tk50f> ZDB-PUB-060124-10; 21 more
- vcpip1: (malformed) AB + MO1-vcpip1 ZDB-PUB-100105-30
- vrtn: (decreased amount) vrtn<sdu1/sdu1> ZDB-PUB-170921-8; (decreased amount) WT + MO1-vrtn ZDB-PUB-170921-8
- vsx1: (absent) WT + MO2-vsx1 ZDB-PUB-140123-18
- vwa1: (skeletal muscle disorganized) vu19Tg + CRISPR5-vwa1 + CRISPR6-vwa1 ZDB-PUB-210210-6; (skeletal muscle myofibril decreased amount) vu19Tg + CRISPR5-vwa1 + CRISPR6-vwa1 ZDB-PUB-210210-6; (skeletal muscle disorganized) vu19Tg + MO2-vwa1 ZDB-PUB-210210-6; 1 more
- wars2: (amount) bw17Tg + MO1-wars2 ZDB-PUB-160709-8
- wat: (quality) wat<tm303a> ZDB-PUB-060503-2; (morphology) wat<tm303a/tm303a> ZDB-PUB-970210-9
- wif1: (immature) sqET33-2Et + MO2-wif1 + MO4-tp53 ZDB-PUB-111027-35; (immature) sqET33-2Et + MO1-wif1 + MO4-tp53 ZDB-PUB-111027-35; (immature) sqET33-2Et + MO2-wif1 ZDB-PUB-111027-35
- wnt16: (decreased amount) AB + MO2-wnt16 ZDB-PUB-170214-264; (decreased amount) WT + MO2-wnt16 ZDB-PUB-170115-5
- wnt3a: (decreased amount) AB + MO1-wnt3a ZDB-PUB-050318-19
- wnt5b: (quality) wnt5b<ta98/ta98> ZDB-PUB-060503-2; (morphology) WT + MO2-wnt5b ZDB-PUB-051101-8; (condensed) WT + MO2-wnt5b ZDB-PUB-070614-15; 21 more
- wnt8a: (decreased amount) WT + MO1-wnt8a + MO2-wnt8a ZDB-PUB-011116-4
- wt1a: (mislocalised) li1Tg + MO2-wt1a ZDB-PUB-160415-2; (spatial pattern) li1Tg + MO2-wt1a ZDB-PUB-160415-2
- wtap (WT1 associated protein): (increased amount) WT + MO1-wtap ZDB-PUB-140317-11
- xpnpep3: (decreased thickness) WT + MO1-xpnpep3 ZDB-PUB-100302-5
- yap1: (U-shaped) WT + MO2-yap1 ZDB-PUB-130405-1
- yob: (increased width) yob<ty44d/ty44d> ZDB-PUB-970210-33
- yod1: (fused with somite) AB + MO1-yod1 ZDB-PUB-100105-30
- ypel3: (U-shaped) WT + MO1-ypel3 ZDB-PUB-120510-20
- yy1a: (apoptotic) WT + MO1-yy1a ZDB-PUB-160301-1; (decreased distribution) WT + MO1-yy1a ZDB-PUB-160301-1
- zdhhc13 (zDHHC palmitoyltransferase 13): (distended) AB + MO1-zdhhc13 ZDB-PUB-140513-202; (distended) AB + MO2-zdhhc13 ZDB-PUB-140513-202
- zeb2a: (anterior-posterior axis condensed) WT + MO3-zeb2a ZDB-PUB-100105-17; (medial-lateral axis increased width) WT + MO3-zeb2a ZDB-PUB-100105-17; (morphology) WT + MO2-zeb2a ZDB-PUB-080327-2; 8 more
- zeb2b: (morphology) WT + MO1-zeb2b ZDB-PUB-080327-2
- zic3: (increased width) AB + MO1-zic3 ZDB-PUB-120202-3
- ziz: (morphology) ziz<tf4d/tf4d> ZDB-PUB-970210-9; (morphology) ziz<tq286b/tq286b> ZDB-PUB-970210-9; (quality) ziz<tf4d/tf4d> ZDB-PUB-060503-2; 1 more
- znf143b: (disorganized) AB + MO1-znf143b + MO2-znf143b ZDB-PUB-120125-42
- zranb1b: (fused with somite) AB + MO1-zranb1b ZDB-PUB-100105-30

Further genes annotated to more specific terms (125):
unm_t31458, her7, unm_t31345, unm_t31292, unm_t31397, kcnh1b, unm_t31398, unm_t31462, unm_t31455, unm_t30211, tpcn1, hmgcra, unm_t31433, unm_t31195, unm_t31342, unm_t30210, unm_t31290, unm_t31347, unm_t31464, unm_t31294, unm_t31191, unm_t31516, grna, stat5a, kcnh1a,
unm_t31512, unm_t31468, unm_t31527, flnca, unm_t31351, unm_t31523, unm_t31467, unm_t31344, unm_t31465, unm_t31434, unm_t31529, unm_t31194, ryr3, unm_t31466, unm_t31520, unm_t31339, unm_t31456, unm_t31377, unm_t31346, unm_t31457, unm_t31524, unm_t31459, unm_t30617, ccsapb, unm_t31196,
unm_t31291, unm_t30616, unm_t31525, unm_t30294, unm_t31522, unm_t31378, unm_t31193, unm_t31400, unm_t31293, unm_t31528, chodl, mapk14a, obscnb, unm_t31526, unm_t31350, unm_t31472, unm_t30151, unm_t31513, spry4, ptpn21, thbs4b, unm_t31381, unm_t31396, unm_t31514, unm_t30152,
unm_t31461, unm_t31521, unm_t31395, unm_t31382, unm_t31198, unm_t30614, unm_t30615, unm_t31469, lbx2, unm_t30212, unm_t31519, unm_t30573, unm_t31518, unm_t31517, myo18b, col15a1b, unm_t31197, unm_t31473, unm_t31348, unm_t31515, her1, gdf6a, unm_t31471, unm_t31454, matn1,
unm_t31192, ap1m3, unm_t31460, unm_t31340, pomt1, rnf213a, arl6ip1, flncb, unm_t31463, unm_t31199, unm_t30343, unm_t31470, supt6h, unm_t31432, unm_t31380, unm_t31379, tpm3, unm_t30697, unm_t31349, si:ch211-185a18.2, unm_t31341, hhip, unm_t31399, unm_t31343, unm_t31383
